Organism: Homo sapiens
Source: Probes & Drugs

Targets (8):
- SCN10A (sodium voltage-gated channel alpha subunit 10): biochemical pActivity 5.52
- SCN1A (sodium voltage-gated channel alpha subunit 1): blocker; biochemical pActivity 7.72
- SCN2A (sodium voltage-gated channel alpha subunit 2): biochemical pActivity 6.62
- SCN3A (sodium voltage-gated channel alpha subunit 3): blocker; biochemical pActivity 7.72; cellular pActivity 7.77
- SCN4A (sodium voltage-gated channel alpha subunit 4): biochemical pActivity 5.0
- SCN5A (sodium voltage-gated channel alpha subunit 5): biochemical pActivity 5.04
- SCN8A (sodium voltage-gated channel alpha subunit 8): biochemical pActivity 4.99
- SCN9A (sodium voltage-gated channel alpha subunit 9): biochemical pActivity 5.28

Compound: ICA-121431
